Organism: Mus musculus
Source: Enrichr library Allen Brain Atlas
Set type: genes expressed above or below the brain average in a brain structure
Resource: http://www.brain-map.org/

Up-regulated or higher (301):
Aanat, Abcc2, Acad9, Acbd3, Adam32, Adam9, Adamdec1, Adamts14, Adcy10, Adora3, Aen, Akap7, Als2cl, Angptl2, Angptl6, Ankrd60, Ano4, Aqp9, Arid3a, Arpc1b, Art5, Asb5, Asb6, Aste1, Tat,
Atg14, Atic, Atp5mc1, Atp9b, Bag2, Bex3, Bicdl1, Bub1b, C12ORF60, C1ql4, C5ORF28, C7ORF31, C9ORF173, Camsap3, Ccdc83, Cckar, Cd151, Cd22, Cd46, Cdcp2, Cdkl4, Chpf, Chrne, Cln8, Cltb,
CMTM2, Col14a1, Cr1l, Crlf2, Ctf1, Cyp26b1, CYP2F1, Cysltr1, Dcaf15, Dipk1a, Dlx5, Dnai2, Dnajb7, Dnmt3a, Dynlt2b, E4f1, Eif4b, Eif5, Elmod2, Elovl2, Ephb2, Ephx3, Eppk1, Fbxo2, Fbxo27,
Fbxo46, Fktn, Flt1, Folr2, Foxd2, Frem2, Fzd2, G0s2, Galnt12, Galr2, Gbp6, Gfi1, Gfus, Ghrh, Ghsr, Gja3, Glb1l, Glb1l3, Glt1d1, Gnat3, Gne, Gpr157, Gpx5, Gsc, Gsdmd,
Gsdme, Hao1, Hes6, Hlx, Hmgcll1, Hmgxb3, Hoxa2, Hoxb2, Hoxb5, Hoxb6, Hoxc11, Hoxc4, Hoxc6, Hs3st1, Ido1, Ihh, Il21, Il21r, Itga10, Itgb1bp2, Itpr3, Kank1, Kat2b, Kazald1, Kbtbd3,
Kcna10, Kcna7, Kcnj1, Kcnj8, Rbp2, Kdm5d, Mpp1, Klhl24, Lats1, Lig1, Lipe, Lman2, Lmln, LOC101928991, Lrrn4, Lrrc3c, Lrriq4, Lsm1, Lsp1, Ly75, Lzic, Mbl2, Mc2r, Mcc, Mcub,
Med4, Men1, Mlxipl, Mmrn2, Mos, Mpz, Mreg, Mrm3, Mrpl10, Mrpl19, Msh2, Msx2, Myb, Myo1g, Neurog3, Nfam1, Nfe2l2, Nipa2, Nkiras2, Nmral1, Noc3l, Nod1, Myc, Nol7, Nr1d1,
Nt5dc1, Nubp1, Nxnl2, Nynrin, Opn4, Or13g1, Or51i2, Or51s1, Oxt, P2rx3, Pak4, Palb2, Pam16, Papln, Pax7, Pax9, Pdzk1, Phkg1, Pigb, Pigx, Pigz, Pik3cg, Pikfyve, Pilra, Pkd1l3,
Pms1, Pram1, Prkar2a, Prkd1, Prrx2, Ptgr1, Ptpn18, Qtrt2, Rab32, Rara, Rbms1, Rgs10, Rgsl1, Rin2, Rnf168, Rpap1, Rrm1, Rwdd2a, Scamp3, Scarb1, Scnn1g, Sdr16c5, Sema4a, Sestd1, Sh2d4a,
Shroom2, Sit1, Slbp, Slc11a2, Slc15a5, Slc22a15, Slc35b2, Slc38a2, Slc4a8, Slc5a2, Slc6a16, Snx8, Spata9, Srpk3, Srprb, St6galnac1, Stard9, Stat2, Stbd1, Stil, Stk31, Synrg, T, TAS2R1, Tcerg1l,
Tcp11l1, Tgfb1i1, Tgm6, Tigd4, Tirap, Tk1, Tlr5, Tmem54, Tprkb, Traf3ip3, Trim72, Trip4, Trpv6, Tsc22d4, Tti2, Tubb4a, Tulp4, Tyms, Tyw2, Ubd, Ube2r2, Ubqln2, Uncx, Urb2, Veph1,
Vwa2, Wdr5b, Wee2, Wnt1, Wnt2b, Wnt3, Wnt4, Xbp1, Xkr8, Xkr9, Xpo5, Ywhaz, Zbtb1, Zbtb40, Zbtb7c, Zfp1, Zfp24, Zfp618, Zfp654, Zmat1, Zmpste24, ZNF444, ZNF502, ZNF519, ZNF559-ZNF177,
ZNF707

Down-regulated or lower (300):
A3galt2, Abhd16b, Acad10, Acrv1, Acss3, Acyp1, Adh4, Adnp2, Adpgk, Agxt, Aknad1, Alas1, Aldh18a1, Alkbh7, Amn1, Anapc4, Ankrd23, Apip, Araf, Arhgef26, Arih2, Armc1, Aspscr1, Atad1, Atf7ip2,
Atg13, Atp6v1f, Bace1, Banp, Bbs9, Bcl2l2, Bcl7a, Bex4, C11ORF30, C17ORF98, C19ORF24, C19ORF70, C1ORF112, C1ORF53, C2ORF72, C7ORF25, Cabp5, Casp7, Ccdc116, Ccdc28a, Ccdc89, Ccng1, Ccnj, Cd53, Cdc42ep2,
Cdca3, Ces4a, Cfb, Cfi, Chac2, Chaf1a, Chchd5, Clca1, Cldn10, Clpp, Col22a1, COMMD3-BMI1, Crip1, Cul2, Cul7, Cwf19l1, Cybb, Cyp17a1, Dcaf12, Dcaf13, Dgka, Dhrs7b, Dhx16, Dhx8, Dlg5,
Dnajc4, Dph3, Dvl1, Dzip3, Ect2, Edn1, Ednrb, Eef1g, Eno4, Enox1, Epcam, Exosc10, Ext2, F3, FAHD2B, Fap, Farp2, Fblim1, Fcgr2b, Fermt1, Fermt2, Flad1, Fmo1, Fndc8, Foxn2,
Fshr, Gabra1, Gast, Gna14, Gnpat, Gpr142, Gpr33, Gpx8, Hif3a, Hsd17b10, Ier3ip1, Ift38, Il13ra1, Il9r, Ilk, Inha, Inmt, Ints4, Jph2, Kcnu1, KIAA1324, Kif6, Klf15, Klhdc4, Klhl31,
Kmt5b, Lbh, Lect2, Llgl2, Lrfn2, Lrrc3b, Lsr, Ltc4s, Ly6g5b, Macroh2a1, Mamdc2, Marveld3, Matn4, Mau2, Mcfd2, Mcrip1, Megf6, Mesp1, Mettl22, Mettl8, Mgst1, Mical1, Micos10, Mis12, Mmp8,
Mnd1, Mgat1, Mrgprg, MRGPRX4, Mrpl27, Mtif2, Mtmr10, Mycbpap, Myl6b, Myod1, Nab1, Nadsyn1, Naga, Nagpa, Nars2, Ncoa3, Ndufb11, Nectin2, Nedd1, Nedd8, Neurl3, Nipal2, Nme7, Noto, Npepps,
Tec, Nrarp, Nt5c2, Odad2, Or52i2, Otud4, Oxnad1, P3h3, Pa2g4, Pank3, Papss2, Parvg, Pcdhga3, Pdx1, Pdzd4, Phf13, Pign, Pigyl, Plekhg6, Plod2, Pnliprp2, Pnp, Polr3f, Ppp1r42, Pprc1,
Prdm9, Prdx6, Prkrip1, Prrc1, Psmg3, Ptges2, Ptk2, Ptov1, Ptprn2, Qrfpr, Rarg, Rars2, Rcn3, Rdh5, REG1A, Rhobtb2, Rilpl2, Ripk3, Rln1, Rnase1, Rnft2, Rnh1, Rpgr, Rprm, Rps21,
Rsbn1, Rtl6, Samd5, Sec63, Sergef, SERPINA1, Setd4, Setdb1, Setx, Wbp4, Slc25a42, Slc26a7, Slc30a8, Slc38a10, Slc46a3, Slc66a2, Slc6a19, Smagp, Smc1b, Smtnl2, Snrnp35, Spam1, Spata2, Spats2, Spcs1,
Srpx2, St18, St3gal4, Stat6, Stxbp2, Sulf2, Syde2, Syne2, Tafa3, Tapbpl, Tbc1d20, Tbc1d25, Tceanc, Tdp1, Tecpr1, Tfcp2l1, Tgfb1, Tmed7, Tmem119, Tmem129, Tmem164, Tmem17, Tmem200a, Tmem212, Tpsg1,
Trim17, Trp53rkb, Tsnax, Txndc2, Ube2h, Ucp2, Utp23, Vps52, Wipf1, Xrcc4, Zbtb11, Zbtb22, Zc3h10, Zfp280d, Zfp467, Zfp551, Zfp593, Zhx2, ZNF334, ZNF397, ZNF565, ZNF644, ZNF7, ZNF91, Zxdc

Gene list: r9 part of trigeminal transition zone
